WP240 Alanine and aspartate metabolism
Mus musculus, miEAA, miRWalk Pathways mature

microRNAs (8):
- mmu-let-7b-5p
- mmu-miR-127-5p
- mmu-miR-22-3p
- mmu-miR-30e-5p
- mmu-miR-340-5p
- mmu-miR-362-5p
- mmu-miR-411-3p
- mmu-miR-470-5p
